# Ccnd1 (cyclin D1)

Organism: Mus musculus
Source: TFLink, small-scale evidence

Targets (1):
- Cdkn2a (cyclin dependent kinase inhibitor 2A): inferred by curator [TRRUST]; PMID 23938323, 29087512
